Las1 complex
Candida parapsilosis CDC317, Gene Ontology annotations

A four subunit complex, that comprises all the necessary RNA processing enzymes (endonuclease, polynucleotide kinase, and exonuclease) to mediate 'cistronic rRNA transcript ITS2 (internal transcribed spacer) cleavage' (GO:0000448).

Identifier: GO:0090730
Parent terms: is a endoribonuclease complex; is a protein kinase complex; is a exoribonuclease complex; part of cytosol
Aspect: cellular component
Evidence codes: IEA electronic annotation

Genes annotated directly (1):
- LAS1 (rRNA-processing protein): part of, IEA
